Organism: Homo sapiens
Source: miEAA, NPInter mature

microRNAs (1):
- hsa-miR-106a-3p

microRNA set: AC013472.3
